P02746 Heme biosynthesis
Mus musculus, miEAA, miRWalk Pathways mature

microRNAs (3):
- mmu-miR-122-5p
- mmu-miR-149-5p
- mmu-miR-30e-5p
